Organism: Macaca mulatta
Source: Gene Ontology annotations
Aspect: cellular component
Evidence codes: IBA biological aspect of ancestor; IEA electronic annotation

Genes annotated directly (4):
- GDPD5 (glycerophosphodiester phosphodiesterase domain containing 5): part of, IEA
- OSBPL3 (oxysterol binding protein like 3): located in, IEA | is active in, IBA
- OSBPL6 (oxysterol binding protein like 6): located in, IEA | is active in, IBA
- OSBPL7 (oxysterol binding protein like 7): located in, IEA | is active in, IBA

Genes annotated directly: located in, IEA (5):
- ADAM10 (ADAM metallopeptidase domain 10)
- BCAP31 (B cell receptor associated protein 31)
- CAPN2 (calpain 2)
- CISD2 (CDGSH iron sulfur domain 2)
- TRIM13 (tripartite motif containing 13)

Genes annotated directly: is active in, IBA (4):
OSBP OSBP2 OSBPL1A OSBPL2

Further genes annotated to more specific terms (5):
CLU, DGAT2, MOGAT2, MOGAT3, PIK3R1

GO term: perinuclear endoplasmic reticulum
The portion of endoplasmic reticulum, the intracellular network of tubules and cisternae, that occurs near the nucleus. The lumen of the perinuclear endoplasmic reticulum is contiguous with the nuclear envelope lumen (also called perinuclear space), the region between the inner and outer nuclear membranes.
Identifier: GO:0097038
Synonyms: perinuclear ER
Parent terms: is a cellular anatomical structure; part of endoplasmic reticulum; part of perinuclear region of cytoplasm
Child terms with annotated genes: perinuclear endoplasmic reticulum lumen (1); perinuclear endoplasmic reticulum membrane (4)
